# Trichocytes

Organism: Homo sapiens
Source: PanglaoDB
Organ: Skin
Germ layer: Mesoderm

Canonical markers (6):
- KRT86 (keratin 86)
- HOXC13 (homeobox C13)
- KRT81 (keratin 81)
- DSG4 (desmoglein 4)
- DSG2 (desmoglein 2)
- KRT37 (keratin 37)
